# innate immune response in mucosa

Organism: Homo sapiens
Source: Harmonizome dataset GO Biological Process Annotations 2025
Set type: biological process
Association: gene-biological process associations from curated gene annotations
Measurement: association by literature curation

Any process of the innate immune response that takes place in the mucosal tissues. (Gene Ontology, GO_0002227)

Genes (22):
APOA4, BPIFB1, CHAMP1, CLDN2, DEFA1, DEFA3, DEFA4, DEFA5, DEFA6, DEFB1, FAU, H2BC11, H2BC12, H2BC12L, H2BC21, H2BC4, LTF, NANOS2, PLA2G1B, RNASE2, RNASE3, RPL39

Link: http://amigo.geneontology.org/amigo/term/GO:0002227
